# DG(16:1n7/0:0/20:3n9)

Organism: Homo sapiens
Source: Harmonizome dataset HMDB Metabolites of Enzymes
Set type: metabolite
Association: protein-metabolite associations by manual literature curation
Measurement: association by literature curation

Genes (108):
- AGK (acylglycerol kinase)
- AKAP13 (A-kinase anchoring protein 13)
- ARAF (A-Raf proto-oncogene, serine/threonine kinase)
- ARHGAP29 (Rho GTPase activating protein 29)
- ARHGAP45 (Rho GTPase activating protein 45)
- ARHGEF2 (Rho/Rac guanine nucleotide exchange factor 2)
- ARHGEF28 (Rho guanine nucleotide exchange factor 28)
- AWAT1 (acyl-CoA wax alcohol acyltransferase 1)
- AWAT2 (acyl-CoA wax alcohol acyltransferase 2)
- BRAF (B-Raf proto-oncogene, serine/threonine kinase)
- CDC42BPA (CDC42 binding protein kinase alpha)
- CDC42BPB (CDC42 binding protein kinase beta)
- CDC42BPG (CDC42 binding protein kinase gamma)
- CDIPT (CDP-diacylglycerol--inositol 3-phosphatidyltransferase)
- CDS1 (CDP-diacylglycerol synthase 1)
- CDS2 (CDP-diacylglycerol synthase 2)
- CEL (carboxyl ester lipase)
- CHPT1 (choline phosphotransferase 1)
- CIT (citron rho-interacting serine/threonine kinase)
- DAGLA (diacylglycerol lipase alpha)
- DAGLB (diacylglycerol lipase beta)
- DEF8 (differentially expressed in FDCP 8 homolog)
- DGAT1 (diacylglycerol O-acyltransferase 1)
- DGAT2 (diacylglycerol O-acyltransferase 2)
- DGAT2L6 (diacylglycerol O-acyltransferase 2 like 6)
- DGKA (diacylglycerol kinase alpha)
- DGKB (diacylglycerol kinase beta)
- DGKD (diacylglycerol kinase delta)
- DGKE (diacylglycerol kinase epsilon)
- DGKG (diacylglycerol kinase gamma)
- DGKH (diacylglycerol kinase eta)
- DGKI (diacylglycerol kinase iota)
- DGKK (diacylglycerol kinase kappa)
- DGKQ (diacylglycerol kinase theta)
- GAL3ST1 (galactose-3-O-sulfotransferase 1)
- GMIP (GEM interacting protein)
- KSR1 (kinase suppressor of ras 1)
- KSR2 (kinase suppressor of ras 2)
- LIPC (lipase C, hepatic type)
- LIPE (lipase E, hormone sensitive type)
- LIPF (lipase F, gastric type)
- LIPG (lipase G, endothelial type)
- LPL (lipoprotein lipase)
- MOGAT1 (monoacylglycerol O-acyltransferase 1)
- MOGAT2 (monoacylglycerol O-acyltransferase 2)
- MOGAT3 (monoacylglycerol O-acyltransferase 3)
- MYO9B (myosin IXB)
- PCYT1A (phosphate cytidylyltransferase 1A, choline)
- PGS1 (phosphatidylglycerophosphate synthase 1)
- PITPNM1 (phosphatidylinositol transfer protein membrane associated 1)
- PLCB1 (phospholipase C beta 1)
- PLCB2 (phospholipase C beta 2)
- PLCB3 (phospholipase C beta 3)
- PLCB4 (phospholipase C beta 4)
- PLCD1 (phospholipase C delta 1)
- PLCD3 (phospholipase C delta 3)
- PLCD4 (phospholipase C delta 4)
- PLCE1 (phospholipase C epsilon 1)
- PLCG1 (phospholipase C gamma 1)
- PLCG2 (phospholipase C gamma 2)
- PLCH1 (phospholipase C eta 1)
- PLCH2 (phospholipase C eta 2)
- PLCZ1 (phospholipase C zeta 1)
- PLEKHM1 (pleckstrin homology and RUN domain containing M1)
- PLEKHM3 (pleckstrin homology domain containing M3)
- PLPP1 (phospholipid phosphatase 1)
- PLPP2 (phospholipid phosphatase 2)
- PLPP3 (phospholipid phosphatase 3)
- PNLIP (pancreatic lipase)
- PNLIPRP1 (pancreatic lipase related protein 1)
- PNLIPRP2 (pancreatic lipase related protein 2 (gene/pseudogene))
- PNLIPRP3 (pancreatic lipase related protein 3)
- PNPLA2 (patatin like domain 2, triacylglycerol lipase)
- PNPLA3 (patatin like domain 3, 1-acylglycerol-3-phosphate O-acyltransferase)
- PNPLA4 (patatin like domain 4, phospholipase and triacylglycerol lipase)
- PRKCA (protein kinase C alpha)
- PRKCB (protein kinase C beta)
- PRKCD (protein kinase C delta)
- PRKCE (protein kinase C epsilon)
- PRKCG (protein kinase C gamma)
- PRKCH (protein kinase C eta)
- PRKCI (protein kinase C iota)
- PRKCQ (protein kinase C theta)
- PRKCZ (protein kinase C zeta)
- PRKD1 (protein kinase D1)
- PRKD2 (protein kinase D2)
- PRKD3 (protein kinase D3)
- RAF1 (Raf-1 proto-oncogene, serine/threonine kinase)
- RAPGEF2 (Rap guanine nucleotide exchange factor 2)
- RASGRP1 (RAS guanyl releasing protein 1)
- RASGRP2 (RAS guanyl releasing protein 2)
- RASGRP4 (RAS guanyl releasing protein 4)
- RASSF1 (Ras association domain family member 1)
- ROCK1 (Rho associated coiled-coil containing protein kinase 1)
- ROCK2 (Rho associated coiled-coil containing protein kinase 2)
- SGMS1 (sphingomyelin synthase 1)
- SGMS2 (sphingomyelin synthase 2)
- SLC27A1 (solute carrier family 27 member 1)
- STAC3 (SH3 and cysteine rich domain 3)
- TNS2 (tensin 2)
- TRPC3 (transient receptor potential cation channel subfamily C member 3)
- TRPC6 (transient receptor potential cation channel subfamily C member 6)
- TRPC7 (transient receptor potential cation channel subfamily C member 7)
- UNC13A (unc-13 homolog A)
- UNC13B (unc-13 homolog B)
- UNC13C (unc-13 homolog C)
- VAV2 (vav guanine nucleotide exchange factor 2)
- VAV3 (vav guanine nucleotide exchange factor 3)

Link: http://www.hmdb.ca/metabolites/HMDB56160
